SALL3 (spalt like transcription factor 3)
Homo sapiens, ChEA3 tissue library, lymphatic

Content: genes co-expressed with the factor in samples of this tissue

Co-expressed genes (300):
REXO1L6P, ATOH1, YPEL5P3, RP11-272P10.3, VN1R69P, CUL4AP1, AKIRIN1P1, FAM166AP2, RP11-447H19.2, C2orf69P3, LUZP4, SOD2P1, NEUROD4, GRXCR1, SAGE2P, RP11-321E2.7, UNCX, DYNLL1P1, RP11-551G24.3, CTC-575C13.4, MTND5P8, AL357140.1, RP11-321E2.9, UBE2V1P11, CRIPTOP2,
MTND1P35, AL356806.3, AC136352.2, AC004022.8, RP3-481A17.1, OR4C13, RP11-321E2.8, ZNF859P, RP11-311D14.1, SOX1, HMGB1P46, CCER2, OR4D9, C18orf63, XPOTP1, AK4P6, AC092568.1, ADAM24P, RP11-568G20.2, AC104131.1, OSBPL9P2, MTCO1P21, RP11-713C19.2, SGO1P1, KCTD9P3,
RP1-136J15.5, RP5-837M10.1, RP1-203P18.1, AP000361.2, PAICSP4, USH2A, GAPDHP24, SHC1P1, OR7C1, RP11-552O4.2, RPL18AP15, CBLL2, VTI1BP4, POU4F2, RP11-25J3.2, CEACAMP11, CICP9, RP11-249L21.4, KCNJ18, KCND2, RP11-560B16.5, IRX2, AC009948.7, EZH2P1, CLK2P1,
FAM90A17, ZNF536, PTTG3P, RPS3AP39, SEZ6L, SHISAL2B, CDK5R2, RAC1P4, BARHL1, POU1F1, ZNF479, RP11-65E22.2, RAX, RP11-656G20.1, RP11-234A1.1, SLC31A1P1, TFAP2B, RP11-666O2.4, SNRPD2P1, RP6-159A1.2, SKA2P1, MTND3P22, CELF3, SPMAP2, BCRP7,
ACTL6B, PSAPL1, KRT18P20, KCNMB3P1, HNRNPH1P3, RP4-792G4.3, DNAJB3P, CTC-441N14.4, THAP12P1, BRAFP1, ELOA3BP, ZMAT4, AC016734.2, RP11-697H10.1, RBFOX1, DUX4L32, RP11-20I20.1, SLITRK1, RP11-301G23.1, MTCO3P43, LRTM2, SPATA46, SINHCAFP2, RP11-211A18.2, TMEM25,
NACA2, PRDX1P1, YWHAEP5, PCDH8, ESRRG, RP13-638C3.6, RP4-614C10.1, RP11-160C18.2, CHCHD2P6, ASIC4, MSI1, POLR3DP1, TCP10L3, AC005477.1, RP13-492C18.2, FDPSP2, RP1-4G17.5, HEPACAM2, ADAM11, PKIB, ISL1, TPI1P1, PANX3, PCDHB18P, RPS3AP34,
EIF4BP2, SSX9P, HNRNPCP6, TTLL8, CEACAMP10, USH1G, ZIM2, ELAVL3, RP1-99E18.2, CD164L2, HMGB1P11, INSM1, CHST9, KLHL10, RP1-179P9.3, PCNPP5, BCO1, SLC13A1, SYT8, BEST2, SEMA3E, PSG6, SLC47A2, PBOV1, RP11-475E11.9,
AQP10, KRT36, CNPY1, YWHAZP4, CYCSP48, CYP2D8P, RP11-101E3.5, SLC8A2, LDHAL6FP, PCLO, FCN2, AHCYP4, TMEM253, RP11-240E2.2, LMOD2, RCOR2, TAC3, RPL7P11, SPHAR, CRHR2, IGFBPL1, RPS2P48, RP11-404F10.6, PHB1P5, AC021106.1,
MTATP6P26, RP11-529F4.1, NANOGP1, YBX1P1, MC2R, DPY19L2P1, ATRNL1, DBF4P1, CFAP61, ZNF676, RP11-79L9.2, HMGN2P3, FEM1A, NRXN1, ELAVL4, NPM1P35, DPP10, POU5F1P4, NOTUM, MSH4, ATP2B3, ATF4P3, GRM8, PTPRQ, RGS8,
STK32A, YWHAZP2, KCNQ2, CNTNAP5, SPDYE7P, NHLH1, CHEK2P2, ALLC, RP11-886H22.1, C12orf56, SHC3, RRM2P3, SERINC4, AC104057.1, RP11-488L18.1, ZPR1P1, CCDC187, RP11-369K16.1, DPPA4, DLX4, PSG9, KLF2P4, TMEM215, KCNH6, REPS1,
SPATA2P1, SRRM3, MYO15A, TTL, RP11-360O19.5, AC234582.1, ACAN, RPH3A, ACRV1, HNRNPA1P15, PDIA2, ADGRA1, PSG1, POU3F2, HTR1F, KCNH7, CCNL1, AC145141.1, TUBB8, NUFIP1P1, SMIM18, PCDHB12, SSXP10, VWC2, UNC79,
TMEM240, RP11-522B15.6, CAVIN4, AC000095.9, DACH1, ASB11, RP11-110J1.2, RP11-20I23.1, TUBAP2, MYT1L, SPTBN4, CPNE6, TRIM45, TEKT2, HINT3, COL22A1, KCNB2, PCSK2, H4C12, CLEC18C, ADCYAP1, CELSR2, MCOLN3, AQP4, RP11-389C8.1
